Regulation of gene expression in beta cells
Homo sapiens, Harmonizome dataset Reactome Pathways

Link: http://www.reactome.org/PathwayBrowser/#/R-HSA-210745
Set type: pathway
Association: protein-pathway associations from curated pathways
Measurement: association by literature curation

Genes (20):
AKT1 AKT2 AKT3 FOXA2 FOXA3 FOXO1 GCK HNF1A HNF4A HNF4G IAPP INS MAFA NEUROD1 NKX2-2 NKX6-1 PAX6 PDX1 PKLR SLC2A2
